UGCAGCU
Homo sapiens, miEAA, miRBase Seed family mature

microRNAs (2):
- hsa-miR-1301-3p
- hsa-miR-5047
